PMC2769196__F4
Homo sapiens, Harmonizome dataset PFOCR Pathway Figure Associations 2023

Acromegaly pathogenesis and treatment (Pathway Figure Optical Character Recognition, )

Study: PMC2769196
Link: https://pfocr.wikipathways.org/figures/PMC2769196__F4.html
Set type: pathway

Genes (8):
- CDK1 (cyclin dependent kinase 1)
- CDK2 (cyclin dependent kinase 2)
- CDK4 (cyclin dependent kinase 4)
- CDK6 (cyclin dependent kinase 6)
- GHRH (growth hormone releasing hormone)
- GNAS (GNAS complex locus)
- HMGA2 (high mobility group AT-hook 2)
- POU1F1 (POU class 1 homeobox 1)
